Organism: Mus musculus
Source: miEAA, NPInter mature

microRNAs (8):
mmu-miR-1188-5p, mmu-miR-138-5p, mmu-miR-1941-3p, mmu-miR-30c-1-3p, mmu-miR-30c-2-3p, mmu-miR-325-3p, mmu-miR-3472, mmu-miR-705

microRNA set: Clvs1
